Organism: Macaca mulatta
Source: Gene Ontology annotations
Aspect: biological process
Evidence codes: IEA electronic annotation

Genes annotated directly (2):
- PHACTR4 (phosphatase and actin regulator 4): involved in, IEA
- SERPINE1 (serpin family E member 1): involved in, IEA

GO term: negative regulation of integrin-mediated signaling pathway
Any process that stops, prevents or reduces the frequency, rate or extent of integrin-mediated signaling pathway.
Identifier: GO:2001045
Synonyms: negative regulation of integrin-mediated signalling pathway
Parent terms: is a negative regulation of signal transduction; is a regulation of integrin-mediated signaling pathway
Regulates: negatively regulates integrin-mediated signaling pathway
